Gene list: BL2271 (TCF12)
Species: Homo sapiens
Database: Harmonizome dataset NURSA Protein Complexes
Set type: protein complex
Association: protein-protein complex associations by identification of protein in complex recovered using IP-MS
Measurement: protein complex by immuno-precipitation followed by mass spectrometry

Genes (153):
EMSY, CSTA, HMBOX1, DNAH5, PABPC1, PBX1, VIM, CLTCL1, DDX19A, THOC6, AHNAK, DHX9, RBM10, C4B, DLST, TRIM28, HSPA8, EXOSC9, LUC7L3, DDX5, TOP2B, MSH2, RPL4, RBM14, MSH6,
PDHX, TPR, MTCL1, LMNA, HNRNPM, SMARCD3, DCD, PRPF8, MATR3, WRNIP1, RFC4, DDX52, DLD, RPS3, SEPTIN7, TCF12, SPTBN1, TOP2A, TBL1XR1, SP1, TUBB3, SFPQ, MKI67, PHF12, RFC5,
MAGED2, OGDH, TUBA1B, NPM1, MAD2L1, ACTB, ILF3, TUBB, MVP, DNM2, DDX39A, CLASP2, EEF1A1, DDX17, SNRPB2, API5, PCBP2, FIP1L1, PDHA1, TJAP1, RPS27A, TARDBP, TUBA3E, HSPB1, CDC42EP4,
DSP, HSP90AA1, HDAC2, EIF4A3, CCDC6, EXOSC6, ACTC1, RPL7A, SF3B1, RPL19, HSPA1B, GATAD2B, PUF60, SMARCC2, EPRS1, DLAT, RAVER1, GTF2I, TUBB4B, NUMA1, FEN1, HSPA6, PCMT1, MAD1L1, KIAA1958,
HSP90AB1, GTF3C2, RIF1, FASN, PHF8, MRPL39, COP1, TNIP1, RUVBL2, EML2, SNRPA1, GTF3C5, IQGAP1, EXOSC2, POLDIP3, PTBP1, SNRNP200, EXOSC4, PCYT1A, DIDO1, RUVBL1, RPLP0, HCFC1, EML4, HRNR,
RPS8, PCYT1B, STK40, PARP1, HSPA9, APPL1, PDHB, DDB1, RBM25, U2AF1, CCT7, TNPO3, HSPA1L, RPL21, CLTC, SEPTIN2, HDAC1, NUCLEOLIN, TAF10, CDC5L, HNRNPU, HNRNPA1, RFC3, HNRNPK, H1-1,
CHTOP, HSPA5, SEPTIN9
